Disease: acoustic neuroma
Species: Danio rerio
Database: Alliance of Genome Resources disease annotations
Description: A benign SCHWANNOMA of the eighth cranial nerve (VESTIBULOCOCHLEAR NERVE), mostly arising from the vestibular branch (VESTIBULAR NERVE) during the fifth or sixth decade of life. Clinical manifestations include HEARING LOSS; HEADACHE; VERTIGO; TINNITUS; and FACIAL PAIN. Bilateral acoustic neuromas are associated with NEUROFIBROMATOSIS 2. (From Adams et al., Principles of Neurology, 6th ed, p673)
Identifier: DOID:12689
Synonyms: acoustic neurilemmoma; acoustic neurilemmomas; Acoustic Neurilemoma; acoustic neurilemomas; Acoustic Neurinoma; Acoustic Neurinomas
Parent terms: is a vestibulocochlear nerve disease; is a neurilemmoma; is a Otorhinolaryngologic Neoplasms
Child terms with annotated genes: vestibular schwannomatosis (6)
Evidence codes: IEA electronic annotation

Associated genes (16):
- bdnf (brain derived neurotrophic factor): marker via orthology, IEA based on BDNF (Hsa)
- cav1 (caveolin 1): marker via orthology, IEA based on CAV1 (Hsa)
- cdkn1a (cyclin dependent kinase inhibitor 1A): marker via orthology, IEA based on CDKN1A (Hsa)
- cyp2y3 (cytochrome P450, family 2, subfamily Y, polypeptide 3): implicated via orthology, IEA based on CYP2E1 (Hsa)
- ercc2 (ERCC excision repair 2, TFIIH core complex helicase subunit): implicated via orthology, IEA based on ERCC2 (Hsa)
- fgfr1a (fibroblast growth factor receptor 1a): marker via orthology, IEA based on FGFR1 (Hsa)
- fgfr1b (fibroblast growth factor receptor 1b): marker via orthology, IEA based on FGFR1 (Hsa)
- gdnfa (glial cell derived neurotrophic factor a): marker via orthology, IEA based on GDNF (Hsa)
- gdnfb (glial cell derived neurotrophic factor b): marker via orthology, IEA based on GDNF (Hsa)
- igf1 (insulin like growth factor 1): marker via orthology, IEA based on IGF1 (Hsa)
- igfbp3 (insulin like growth factor binding protein 3): marker via orthology, IEA based on IGFBP3 (Hsa)
- nf2a (NF2, moesin-ezrin-radixin like (MERLIN) tumor suppressor a): marker via orthology, IEA based on NF2 (Hsa)
- nf2b (NF2, moesin-ezrin-radixin like (MERLIN) tumor suppressor b): marker via orthology, IEA based on NF2 (Hsa)
- si:zfos-411a11.2 (si:zfos-411a11.2): implicated via orthology, IEA based on CYP2E1 (Hsa)
- vegfaa (vascular endothelial growth factor Aa): implicated via orthology, IEA based on VEGFA (Hsa)
- vegfab (vascular endothelial growth factor Ab): implicated via orthology, IEA based on VEGFA (Hsa)

Further genes annotated to more specific terms (2):
smarcb1b smarcb1a
